GO term: glucuronyl-galactosyl-proteoglycan 4-alpha-N-acetylglucosaminyltransferase activity
Species: Xenopus tropicalis
Database: Gene Ontology annotations
Description: Catalysis of the reaction: 3-O-(beta-D-GlcA-(1->3)-beta-D-Gal-(1->3)-beta-D-Gal-(1->4)-beta-D-Xyl)-L-seryl-[protein] + UDP-N-acetyl-alpha-D-glucosamine = 3-O-(alpha-D-GlcNAc-(1->4)-beta-D-GlcA-(1->3)-beta-D-Gal-(1->3)-beta-D-Gal-(1->4)-beta-D-Xyl)-L-seryl-[protein] + H+ + UDP.
Identifier: GO:0001888
Parent terms: is a acetylglucosaminyltransferase activity
Aspect: molecular function
Evidence codes: IEA electronic annotation

Genes annotated directly (2):
- extl2 (exostosin-like glycosyltransferase 2): enables, IEA
- extl3 (exostosin like glycosyltransferase 3): enables, IEA
